GO term: 2,5-didehydrogluconate reductase activity
Species: Escherichia coli K-12
Database: Gene Ontology annotations
Description: Catalysis of the reaction: 2-dehydro-D-gluconate + NADP+ = 2,5-didehydro-D-gluconate + NADPH + H+.
Identifier: GO:0050580
Parent terms: is a oxidoreductase activity, acting on the CH-OH group of donors, NAD or NADP as acceptor
Aspect: molecular function
Evidence codes: IEA electronic annotation

Genes annotated directly (1):
- dkgA (methylglyoxal reductase DkgA): enables, IEA
